Organism: Rattus norvegicus
Source: Reactome, Enrichment Map gene sets
Note: members projected from human orthologs

Genes (451):
Asf1a Prdx2 Cdc26 Kdm6b Atp6v0d1 Hira Gpx6 Dynll1 Hbb-b1 Ccna2 Camk2a Skp1 H4c1 Ncf1 Ywhae H2az2 Ncor2 Sqstm1 Bag5 Pot1 Nup214 Fkbp4 Atp6v0c Psmb3 Hspa9
Rps19bp1 Id1 Carm1 Rps6ka3 Cul2 Dctn1 Eif2s2 Atp6v0b Suz12 Psmd14 Eif2s1 Psmc4 Dync1li2 Xpo1 Castor2 Aaas Rraga Ubbl1 Nup42 Nfe2l2 Rptor Vhl Ar H2bc27 Psmb2
Hsp90aa1 Ranbp2 Atp6v1e1 Cat Mdm2 Apob Atp6v1e2 Nup50 Nup153 Ehmt2 Dctn3l1 ENSRNOG00000066475 Oma1 Hif1a Atp6v1f Smarcd3 Actr10 H2ac10 Egln2 Map2k6 Akt1 Nr3c1 Ets2 Hist1h2bc Kics2
Mbtps1 Rps6ka1 Nup43 Wtip H3f3b Nup35 Mapkapk2 Nprl3 Terf2ip H2ac18 Gpx2 Gstp1 Fnip1 Cox7a2 Hmox1 Fzr1 Cox5b Pgrmc2 Mios Psmd1 Ubxn7 Rps27a Dnajb1 Ufd1 Psma3
Cyba Sesn1 Txnrd1 Eif2ak1 Psmb7 Nudt2 H2ab2 Cycsl3 Prkci Rnf2 Cox5a Ern1 Nup93 Map3k5 Atp6v1d Anapc5 Atm Psmc5 Akt3 Gpx3 Foxo3 Eed Psmc1 Psmd3 Gpx7
Txnrd2 Phb2 Atp6v1c1 Nup98 Dnajc2 Nup210 Lamtor5 Hif3a Ubn1 mt-Co1 Tbl1x Ccs Akt2 Cdk6 Cdkn1a Hspa8 Fkbp5 Psmb6l1 Psmd12 Dynll2 Cbx2 Mapk10 Nprl2 Eif2ak3 Nup160
Terf2 Map4k4 Eef1a1 Atp6v1g3 Erf H2bc1 Ep300 Ncoa1 Sod1 Eif2s3 Rxra Ubc Map2k4 Nup54 Dnaja2 Bag2 Rpa1 Cdkn1c Psmb1 Gsr Atp6v1g1 Alb Rps6ka2 Cybb Prdx1
Tgs1 Prdx5 Hist1h2bo Nup62 Dync1i1 Hm13 Apoa1 Ncf4 Ccne1 Dync1li1 Mul1 Atf6 mt-Co3 Nr3c2 Cox4i1 Atp6v1c2 Lamtor1 Gpx8 Tinf2 Stip1 Anapc4 Ezh2 Hspa13 Flcn Atf6b
Hspa12a Sod3 mt-Co2 Map2k3 Hspa1l Ly96 Ube2d1 Ptges3 Actr1a Mtor Bag4 Pgr H2aj Samtor Capza1 Capza2 Capzb Tbl1xr1 Psma7 Rad50 Nup205 Nox4 Mapk14 Cdk4 Mapkapk5
Dync1i2 Blvra Anapc16 H2bc12 Ep400 Cdc16 Cycsl2 Cbx4 Crebbp St13 Psmc3 Nup58 Camk2d Coxfa4 Castor1 Sirt1 Hspb8 Map2k7 Mapk11 Sec13 Psmb5 Sin3b Eloc Acd Ube2s
Stoml2 Bag3 Dctn6 Tp53 Scml2 Ndc1 Dnaja1 Chd9 Hdac3 Hspa14 Psma6 Med1 Hsph1 Txn1 Dync1h1 Tcirg1 Hspa12b Cox8c Cul1 Srxn1 Ube2e1 Capza3 Nploc4 P4hb Cox7a2l
Atp6v1a ENSRNOG00000064875 Cox6b2 Cdkn2d Dele1 Nup85 Prdx6 Nup133 Egln3 Psmd8 Mdm4 Cdc27 Cox6b1 Szt2 Ajuba Sin3a Psma1 Cox8a Phc2 Cycs Cul3 Rbx1 Hspa1a Psmd6 Elob
Trim21 Vcp Ccna1 Atp6v0d2 Map1lc3b Txn2 Bmi1 Cox7b Wdr24 Fos Psmb4 Keap1 Hikeshi Ube2d3 Lamtor3 Rheb Jun Cox6c Wdr59 Fnip2 Rpa2 Abcc1 Itfg2 Hspa2 H2ac4
Lamtor4 Sesn2 Psmd2 Cbx8 Rragc Fabp1 Psmd13 Hif1an Hba1 Ero1a Phc3 Mre11 Psmd7 Cdk2 Anapc10 Cox6a2 Anapc15 Tlr4 Yme1l1 Anapc7 Cdc23 Sh3bp4 Ncoa2 Dnajb6 Dnaja4
Mapk7 Cdkn1b Mapk8 Nbn Ubb Depdc5 Ehmt1 Crebrf Atp6v1g2 Clec1b Psmd11 Kat5 Bach1 Psmb6 ENSRNOG00000062927 Cox4i2 Terf1 Akt1s1 Rpa3 Gpx5 Slc46a1 Hmox2 Rae1 Mapk3 Egln1
Cox7c Ube2d2 Cryab Camk2b Epas1 Cdkn2b Nup88 Hspa4 Atp6v1b2 Mapk1 Btrc Atp6v0e2 Hsp90ab1 Psma2 Rragb Hspa1b Ppara Nup107 Nup37 Dctn2 ENSRNOG00000066901 Creb3l3 Psmc2 Pom121 Hsbp1
Limd1 Bag1 Prdx3 Mapk9 Dctn4 Rbbp7 Tnik Rragd Mlst8 Cebpb Atp6v1h Sirt3 Anapc1 Ncf2 Cox6a1 Ets1 Cbx6 H3c15 H2ax Phc1 Psma4 Hist1h2bq Nup155 Tpr Psmc6
Hspa5 Adrm1 Sesn3 Gpx1 Atp6v0e1 Mink1 Dctn5 Ring1 Gsk3b Psma5 Creb3 Sod2 Esr1 Ube2c Cabin1 Arnt Cited2 Camk2g Hsf1 Slc38a9 Ccne2 Nup188 Higd1c Mapkapk3 Atp6v1b1
Anapc2

Pathway: Cellular responses to stress
Identifier: 10183727
